HTT (Homo sapiens): relations recorded in curated interaction databases (part 2 of 2)

HTT interacts with MTOR (DIP/BioGRID) [PMID 25351248, 25686248]; MTSS1 (BIND/IntAct/HPRD) [PMID 15383276]; MTUS1 (IntAct) [PMID 17500595, 32814053]; NACAD (IntAct) [PMID 32814053]; NAP1L2 (IntAct) [PMID 32814053]; NAPA (IntAct) [PMID 32814053]; NAPB (IntAct) [PMID 17500595]; NBR1 (IntAct/BioGRID) [PMID 20417604]; NCF1 (IntAct) [PMID 32814053]; NCLN (IntAct) [PMID 32814053]; NCOR1 (BIND/IntAct/BioGRID/HPRD) [PMID 10441327, 17500595]; NDN (IntAct) [PMID 32814053]; NDUFA13 (IntAct) [PMID 17500595, 32814053]; NDUFA9 (IntAct) [PMID 17500595, 32814053]; NDUFB10 (IntAct) [PMID 17500595, 32814053]; NDUFB9 (IntAct) [PMID 17500595, 32814053]; NDUFS1 (IntAct) [PMID 17500595, 32814053]; NDUFS3 (IntAct) [PMID 17500595]; NDUFS5 (IntAct) [PMID 17500595, 32814053]; NDUFV1 (IntAct) [PMID 17500595]; NEBL (IntAct) [PMID 32814053]; NEFL (IntAct/BioGRID) [PMID 25959826]; NEFM (IntAct/BioGRID) [PMID 25959826]; NEGR1 (IntAct) [PMID 17500595]; NEK8 (IntAct) [PMID 32814053].
HTT interacts with NEUROD1 (IntAct/BioGRID) [PMID 12881483, 32814053]; NFKB1 (IntAct) [PMID 17500595, 32814053]; NGEF (IntAct) [PMID 32814053]; NHP2 (IntAct) [PMID 32814053]; NINL (BioGRID) [PMID 26485645]; NLK (IntAct/BioGRID) [PMID 32242231, 32814053]; NME4 (IntAct/BioGRID) [PMID 23275563, 32814053]; NME5 (IntAct) [PMID 32814053]; NOD1 (IntAct) [PMID 32814053]; NPFF (IntAct) [PMID 32814053]; NPRL2 (HPRD) [PMID 16391387]; NPTN (IntAct/BioGRID) [PMID 17500595, 32814053, 33961781]; NPY2R (IntAct/BioGRID) [PMID 28514442, 33961781]; NR1H3 (IntAct) [PMID 32814053]; NR2C2AP (IntAct) [PMID 32814053]; NRBP1 (IntAct/BioGRID) [PMID 25959826]; NSA2 (HPRD) [PMID 11063258]; NSMF (IntAct) [PMID 32814053]; NTM (IntAct) [PMID 17500595]; NUB1 (IntAct) [PMID 17500595]; NUDT1 (IntAct) [PMID 32814053]; NUDT4 (IntAct) [PMID 32814053]; NUFIP2 (IntAct) [PMID 32814053]; NUP58 (IntAct/BioGRID) [PMID 17500595, 23275563, 32814053]; NXT2 (IntAct) [PMID 32814053].
HTT interacts with ODF2L (IntAct) [PMID 17500595]; OGDH (IntAct) [PMID 32814053]; OGT (IntAct/BioGRID) [PMID 25959826]; OOSP2 (IntAct) [PMID 32814053]; OPCML (IntAct) [PMID 17500595]; OPRM1 (IntAct/BioGRID) [PMID 28514442, 33961781]; OPTN (BIND/IntAct/BioGRID/HPRD) [PMID 9700202, 11137014, 17500595, 23275563, 29394115, 30886048 and 2 more]; OSTF1 (IntAct/BioGRID) [PMID 17500595, 23275563]; OSTM1 (BioGRID) [PMID 33961781]; OTOGL (IntAct) [PMID 32814053]; P3H3 (IntAct) [PMID 32814053]; P4HA1 (IntAct) [PMID 17500595]; PABPC1 (IntAct/BioGRID) [PMID 25959826]; PABPC4 (BioGRID) [PMID 25959826]; PACS1 (IntAct) [PMID 32814053]; PACSIN1 (BIND/IntAct/BioGRID/HPRD) [PMID 12354780, 17161366, 17500595]; PAK2 (IntAct) [PMID 19240112]; PAK5 (IntAct) [PMID 32814053]; PALM (IntAct) [PMID 23275563]; PALMD (IntAct) [PMID 32814053]; PALS1 (IntAct) [PMID 32814053]; PAQR7 (IntAct) [PMID 32814053]; PARD3 (IntAct/DIP) [PMID 25942483]; PARD6A (IntAct/DIP) [PMID 25942483]; PARK7 (IntAct) [PMID 32814053].
HTT interacts with PATZ1 (IntAct) [PMID 32814053]; PBX4 (IntAct) [PMID 32814053]; PCDHGB1 (IntAct) [PMID 32814053]; PCSK4 (IntAct) [PMID 32814053]; PDE1A (IntAct) [PMID 32814053]; PDK2 (IntAct/HPRD) [PMID 16169070, 32814053]; PDLIM5 (IntAct) [PMID 32814053]; PDPK1 (IntAct) [PMID 32814053]; PDZK1IP1 (IntAct) [PMID 32814053]; PELI1 (IntAct) [PMID 32814053]; PELO (IntAct) [PMID 32814053]; PES1 (IntAct) [PMID 32814053]; PEX11B (IntAct/BioGRID) [PMID 23275563]; PFDN5 (IntAct) [PMID 32814053]; PFN1 (BioGRID) [PMID 34079125]; PFN2 (BIND/IntAct/BioGRID/HPRD) [PMID 15383276, 32814053]; PGF (BIND) [PMID 15936278]; PHB2 (IntAct) [PMID 17500595]; PIAS1 (IntAct/BioGRID) [PMID 23275563, 32814053, 34951052]; PIAS4 (BIND/IntAct/BioGRID/HPRD) [PMID 15383276, 32814053]; PIBF1 (IntAct) [PMID 17500595]; PICK1 (IntAct) [PMID 32814053]; PIH1D2 (IntAct) [PMID 32814053]; PIK3CA (IntAct) [PMID 32814053]; PIK3R1 (IntAct/BioGRID) [PMID 17500595, 23275563, 32814053].
HTT interacts with PIK3R2 (IntAct) [PMID 17500595]; PIK3R3 (IntAct) [PMID 17500595, 32814053]; PINK1 (IntAct) [PMID 32814053]; PIWIL1 (IntAct) [PMID 32814053]; PJA1 (BioGRID) [PMID 34161122, 35701899]; PKM (IntAct) [PMID 17500595, 32814053]; PLA2G1B (IntAct) [PMID 32814053]; PLA2G4C (IntAct) [PMID 32814053]; PLEC (IntAct/BioGRID) [PMID 25959826, 32814053]; PLEKHA4 (BioGRID) [PMID 31091453]; PLEKHG7 (IntAct) [PMID 32814053]; PLP1 (IntAct) [PMID 17500595]; PLXNA4 (IntAct) [PMID 32814053]; PMF1 (IntAct) [PMID 32814053]; PML (BioGRID) [PMID 24882209]; PNKP (BioGRID) [PMID 30994454]; POC1A (IntAct) [PMID 32814053]; POLR1C (IntAct/BioGRID) [PMID 25959826]; POLR2A (BioGRID) [PMID 30994454]; POLR2H (IntAct/BioGRID) [PMID 25959826]; PPA2 (IntAct) [PMID 17500595, 32814053]; PPARA (IntAct) [PMID 32814053]; PPARD (IntAct) [PMID 32814053]; PPARG (IntAct) [PMID 17500595, 32814053]; PPIH (IntAct/BioGRID) [PMID 25959826, 32814053].
HTT interacts with PPIL4 (BioGRID) [PMID 35831314]; PPL (IntAct) [PMID 17500595, 32814053]; PPP1CA (IntAct/BioGRID) [PMID 25959826, 32814053]; PPP1CB (BioGRID) [PMID 26025364]; PPP1R10 (IntAct/BioGRID) [PMID 25959826]; PPP1R16B (IntAct) [PMID 32814053]; PPP1R21 (IntAct) [PMID 32814053]; PPP2CA (BioGRID) [PMID 23443539]; PPP2R5C (BioGRID) [PMID 35831314]; PPP2R5E (IntAct) [PMID 32814053]; PPP6C (IntAct/BioGRID) [PMID 25959826]; PPP6R2 (IntAct) [PMID 32814053]; PQBP1 (IntAct) [PMID 32814053]; PRIM1 (IntAct) [PMID 32814053]; PRKACA (IntAct) [PMID 32814053]; PRMT2 (IntAct/BioGRID) [PMID 17500595, 26186194, 28514442, 33961781]; PRMT5 (BioGRID) [PMID 25927346]; PRNP (IntAct) [PMID 17500595, 32814053]; PRPF31 (IntAct) [PMID 32814053]; PRPF40A (BIND/IntAct/BioGRID/HPRD) [PMID 9700202, 15383276, 16391387, 17161366, 17500595, 32814053]; PRPF40B (BIND/BioGRID) [PMID 9700202]; PRRC1 (IntAct/BioGRID) [PMID 25959826, 32814053]; PRUNE2 (IntAct) [PMID 32814053]; PSMA1 (IntAct/BioGRID) [PMID 32814053, 35831314]; PSMA4 (IntAct/BioGRID) [PMID 25959826, 32814053].
HTT interacts with PSMA5 (IntAct/BioGRID) [PMID 25959826]; PSMA6 (IntAct/BioGRID) [PMID 25959826, 32814053]; PSMA7 (IntAct/BioGRID) [PMID 25959826, 32814053]; PSMB1 (IntAct/BioGRID) [PMID 25959826, 32814053]; PSMB2 (IntAct/BioGRID) [PMID 25959826, 32814053]; PSMB3 (IntAct) [PMID 32814053]; PSMB6 (IntAct) [PMID 32814053]; PSMB7 (IntAct/BioGRID) [PMID 23275563]; PSMB8 (IntAct) [PMID 32814053]; PSMC3 (IntAct) [PMID 32814053]; PSMC5 (BioGRID) [PMID 18986984]; PSMD1 (IntAct/BioGRID) [PMID 25959826]; PSMD13 (IntAct/BioGRID) [PMID 25959826]; PSMD14 (IntAct/BioGRID) [PMID 25959826, 32814053]; PSMD2 (IntAct/BioGRID) [PMID 25959826]; PSMD3 (IntAct) [PMID 32814053]; PSMD4 (IntAct) [PMID 17500595, 32814053]; PSMD6 (IntAct/BioGRID) [PMID 25959826]; PSMD7 (IntAct/BioGRID) [PMID 25959826, 32814053]; PSME4 (BioGRID) [PMID 33233776]; PTCH1 (IntAct) [PMID 32814053]; PTGDS (IntAct) [PMID 32814053]; PTGES2 (IntAct/BioGRID) [PMID 23275563]; PTK6 (IntAct) [PMID 17500595, 32814053]; PUF60 (IntAct) [PMID 32814053].
HTT interacts with QARS1 (IntAct) [PMID 32814053]; RAB11A (IntAct/DIP/BioGRID) [PMID 25942483, 34079125]; RAB30 (IntAct/BioGRID) [PMID 28514442, 33961781]; RAB35 (IntAct/BioGRID) [PMID 32814053, 34079125]; RAB4A (BioGRID) [PMID 34079125]; RAB5A (BioGRID) [PMID 34079125]; RAB5B (IntAct) [PMID 32814053]; RAB9A (BioGRID) [PMID 34079125]; RABGEF1 (IntAct) [PMID 23275563]; RAC1 (IntAct) [PMID 17500595]; RAC2 (BioGRID) [PMID 31871319]; RAD23A (IntAct) [PMID 32814053]; RAE1 (IntAct/BioGRID) [PMID 25959826, 32814053]; RAN (IntAct) [PMID 32814053]; RANBP1 (IntAct/BioGRID) [PMID 25959826]; RANGAP1 (IntAct/BioGRID) [PMID 25959826, 32814053]; RAPGEF2 (IntAct/BioGRID) [PMID 26496610]; RAPGEF4 (IntAct) [PMID 32814053]; RAPSN (IntAct) [PMID 32814053]; RASA1 (BIND/IntAct/BioGRID/HPRD) [PMID 9079622, 32814053]; RASL11A (IntAct) [PMID 32814053]; RASSF1 (IntAct) [PMID 32814053]; RASSF2 (IntAct) [PMID 32814053]; RASSF5 (IntAct) [PMID 32814053]; RBCK1 (BioGRID) [PMID 30886048].
HTT interacts with RBFOX2 (IntAct) [PMID 32814053]; RBM11 (IntAct) [PMID 32814053]; RBM25 (IntAct/BioGRID) [PMID 25959826]; RBM5 (IntAct) [PMID 32814053]; RBPMS (IntAct) [PMID 32814053]; RCAN3 (IntAct) [PMID 32814053]; RCN1 (IntAct) [PMID 32814053]; RCN2 (BioGRID) [PMID 22863883]; REST (HPRD) [PMID 12881722]; REXO4 (IntAct) [PMID 32814053]; RFXANK (BioGRID) [PMID 25752541]; RHEB (BioGRID) [PMID 25351248]; RHOA (BioGRID) [PMID 31871319]; RHOC (BioGRID) [PMID 31871319]; RHOF (BioGRID) [PMID 31871319]; RIMKLA (IntAct) [PMID 32814053]; RINT1 (IntAct) [PMID 32814053]; RIPPLY2 (IntAct) [PMID 32814053]; RNF111 (IntAct) [PMID 32814053]; RNF112 (IntAct) [PMID 32814053]; RNF183 (IntAct) [PMID 32814053]; RNF20 (IntAct/BioGRID) [PMID 17500595, 23275563, 32814053]; RNF31 (BioGRID) [PMID 30886048]; RNF38 (IntAct) [PMID 32814053]; RNF40 (IntAct) [PMID 17500595, 32814053].
HTT interacts with RPL13 (IntAct/BioGRID) [PMID 25959826, 32814053]; RPL15 (IntAct) [PMID 32814053]; RPL18 (IntAct) [PMID 32814053]; RPL19 (IntAct) [PMID 32814053]; RPL22 (IntAct) [PMID 32814053]; RPL26L1 (IntAct) [PMID 32814053]; RPL27 (IntAct) [PMID 32814053]; RPL31 (IntAct) [PMID 32814053]; RPL4 (IntAct/BioGRID) [PMID 23275563, 32814053]; RPS12 (IntAct) [PMID 32814053]; RPS15A (IntAct) [PMID 32814053]; RPS19 (IntAct) [PMID 32814053]; RPS27A (IntAct) [PMID 32814053]; RPS3 (IntAct) [PMID 32814053]; RPS5 (IntAct) [PMID 32814053]; RPS6KB1 (BioGRID) [PMID 23443539]; RTN1 (IntAct) [PMID 32814053]; RUFY4 (IntAct) [PMID 32814053]; RUSC1-AS1 (IntAct) [PMID 32814053]; RUSF1 (IntAct) [PMID 32814053]; RUVBL1 (IntAct/BioGRID) [PMID 25959826]; RXRG (IntAct) [PMID 32814053]; RYBP (IntAct) [PMID 32814053]; S100A2 (BioGRID) [PMID 33961781]; S100P (IntAct) [PMID 32814053].
HTT interacts with SAMD3 (IntAct) [PMID 32814053]; SAMD4A (IntAct) [PMID 32814053]; SAP30 (IntAct/HPRD) [PMID 10441327, 32814053]; SASH1 (IntAct) [PMID 17500595]; SASS6 (IntAct) [PMID 32814053]; SCAPER (IntAct) [PMID 32814053]; SCFD1 (IntAct) [PMID 32814053]; SCLT1 (IntAct) [PMID 32814053]; SCRN1 (IntAct) [PMID 32814053]; SDCBP (IntAct) [PMID 32814053]; SEC13 (IntAct/BioGRID) [PMID 25959826, 32814053]; SEC23B (IntAct) [PMID 32814053]; SECISBP2 (IntAct) [PMID 32814053]; SEPTIN4 (IntAct) [PMID 32814053]; SEPTIN6 (IntAct) [PMID 32814053]; SEPTIN7 (IntAct) [PMID 17500595, 32814053]; SERF1A (IntAct) [PMID 22854022]; SERF1B (IntAct) [PMID 22854022]; SERTAD1 (IntAct) [PMID 32814053]; SETD2 (BIND/IntAct/BioGRID) [PMID 9700202, 17500595, 24412394]; SETDB1 (IntAct) [PMID 32814053]; SF3A3 (IntAct) [PMID 32814053]; SF3B3 (IntAct) [PMID 32814053]; SFXN3 (IntAct) [PMID 32814053]; SGSM1 (IntAct) [PMID 32814053].
HTT interacts with SH3GL1 (IntAct) [PMID 32814053]; SH3GL3 (BIND/IntAct/BioGRID/HPRD) [PMID 9809064, 15383276, 16115810, 17161366]; SH3GLB1 (HPRD) [PMID 12456676]; SH3GLB2 (IntAct) [PMID 32814053]; SHARPIN (BioGRID) [PMID 30886048]; SHLD1 (IntAct) [PMID 32814053]; SIAH1 (BioGRID) [PMID 16492755]; SIK3 (IntAct) [PMID 32814053]; SIN3A (BIND/IntAct/HPRD) [PMID 10823891, 32814053]; SIRPA (IntAct) [PMID 17500595]; SKIC8 (IntAct/BioGRID) [PMID 25959826, 32814053]; SKP1 (IntAct/BioGRID) [PMID 25959826]; SLC1A2 (IntAct) [PMID 32814053]; SLC25A11 (IntAct) [PMID 32814053]; SLC25A12 (IntAct) [PMID 17500595]; SLC25A3 (IntAct) [PMID 32814053]; SLC44A5 (IntAct) [PMID 32814053]; SLC6A1 (IntAct) [PMID 17500595]; SMAD3 (IntAct/BioGRID) [PMID 26496610]; SMARCB1 (IntAct) [PMID 32814053]; SMARCC2 (IntAct) [PMID 32814053]; SMARCD1 (IntAct) [PMID 32814053]; SMN1 (IntAct) [PMID 32814053]; SMN2 (IntAct) [PMID 32814053]; SMURF1 (IntAct) [PMID 32814053].
HTT interacts with SNAP25 (IntAct) [PMID 17500595, 32814053]; SNAP29 (IntAct) [PMID 32814053]; SNCA (IntAct) [PMID 22119730]; SNRPD2 (IntAct) [PMID 32814053]; SNRPF (IntAct) [PMID 32814053]; SNW1 (IntAct) [PMID 32814053]; SNX12 (IntAct) [PMID 32814053]; SNX2 (IntAct) [PMID 32814053]; SNX21 (IntAct/BioGRID) [PMID 28514442, 33961781]; SNX33 (IntAct) [PMID 32814053]; SOCS4 (IntAct) [PMID 32814053]; SORBS1 (IntAct) [PMID 17500595]; SOX14 (IntAct) [PMID 32814053]; SOX7 (IntAct) [PMID 32814053]; SP1 (BIND/IntAct/BioGRID/HPRD) [PMID 11839795, 11988536, 30886048]; SP3 (IntAct) [PMID 17500595, 32814053]; SP6 (IntAct) [PMID 32814053]; SPAG8 (IntAct) [PMID 32814053]; SPANXC (IntAct) [PMID 32814053]; SPART (IntAct) [PMID 23275563]; SPATA12 (IntAct) [PMID 32814053]; SPATA22 (IntAct) [PMID 32814053]; SPATA2L (IntAct) [PMID 32814053]; SPCS3 (IntAct) [PMID 32814053]; SPIB (IntAct) [PMID 32814053].
HTT interacts with SPINK13 (IntAct) [PMID 32814053]; SPMIP4 (IntAct) [PMID 32814053]; SPRED2 (IntAct) [PMID 32814053]; SQSTM1 (IntAct/DIP/BioGRID) [PMID 20417604, 25311206, 25686248]; SREBF1 (IntAct) [PMID 32814053]; SREBF2 (IntAct) [PMID 17500595]; SRGAP1 (IntAct) [PMID 17500595]; SRGAP2 (IntAct) [PMID 17500595]; SRGAP3 (IntAct) [PMID 17500595]; SRP9 (IntAct) [PMID 17500595]; SRRT (IntAct) [PMID 17500595, 32814053]; SSB (IntAct) [PMID 32814053]; SSU72 (IntAct/BioGRID) [PMID 32814053, 35831314]; ST13 (IntAct/BioGRID) [PMID 25959826, 32814053]; STAM2 (IntAct) [PMID 32814053]; STAR (IntAct) [PMID 32814053]; STIP1 (IntAct) [PMID 17500595]; STN1 (IntAct) [PMID 32814053]; STRAP (IntAct/BioGRID) [PMID 25959826, 32814053]; STUB1 (IntAct) [PMID 32814053]; STX16 (IntAct) [PMID 32814053]; STX1A (IntAct) [PMID 17500595]; STX1B (IntAct) [PMID 17500595]; STX6 (BioGRID) [PMID 34079125]; STX7 (BioGRID) [PMID 34079125].
HTT interacts with STXBP1 (IntAct) [PMID 17500595, 32814053]; SULT4A1 (IntAct) [PMID 32814053]; SUMF2 (IntAct) [PMID 32814053]; SUMO1 (BIND/IntAct/HPRD) [PMID 15064418, 32814053]; SUMO2 (IntAct/BioGRID) [PMID 25959826]; SUMO3 (IntAct) [PMID 32814053]; SUPT5H (IntAct) [PMID 17500595]; SYCE3 (IntAct) [PMID 32814053]; SYMPK (IntAct/HPRD) [PMID 9700202, 32814053]; SYP (IntAct) [PMID 17500595, 32814053]; SYT12 (IntAct/BioGRID) [PMID 28514442, 33961781]; SYT15 (IntAct) [PMID 32814053]; SYT2 (IntAct) [PMID 17500595, 32814053]; SYT3 (IntAct) [PMID 32814053]; SYT6 (IntAct) [PMID 32814053]; SYVN1 (BioGRID) [PMID 17141218]; TACC1 (IntAct/BioGRID) [PMID 17500595, 23275563, 32814053]; TADA2B (IntAct) [PMID 32814053]; TAF4 (BIND/IntAct/BioGRID/HPRD) [PMID 11988536, 30994454]; TAGLN2 (IntAct) [PMID 32814053]; TALDO1 (IntAct) [PMID 32814053]; TANK (IntAct) [PMID 17500595, 32814053]; TAOK3 (IntAct) [PMID 32814053]; TASOR2 (IntAct) [PMID 32814053]; TBC1D5 (IntAct) [PMID 32814053].
HTT interacts with TBP (BIND/HPRD) [PMID 10410676, 15225551]; TBR1 (IntAct) [PMID 32814053]; TBX22 (IntAct) [PMID 32814053]; TCERG1 (BIND/IntAct/BioGRID) [PMID 11172033, 15383276, 17500595]; TCP1 (IntAct) [PMID 32814053]; TCP10L (IntAct) [PMID 32814053]; TEAD1 (IntAct) [PMID 32814053]; TEN1 (IntAct) [PMID 32814053]; TENT4A (HPRD) [PMID 9700202]; TENT5B (IntAct) [PMID 32814053]; TERF2 (IntAct) [PMID 32814053]; TEX55 (IntAct) [PMID 32814053]; TFF2 (IntAct) [PMID 32814053]; TFG (IntAct) [PMID 32814053]; TGDS (IntAct) [PMID 32814053]; TGFBR2 (IntAct) [PMID 32814053]; TGM2 (BIND/IntAct/HPRD) [PMID 11442349, 32814053]; TGOLN2 (BioGRID) [PMID 35696571]; THY1 (IntAct) [PMID 17500595]; TIGD1 (IntAct) [PMID 32814053]; TIMM8A (IntAct) [PMID 32814053]; TKT (IntAct/BioGRID) [PMID 28514442]; TLE5 (IntAct) [PMID 32814053]; TM4SF19 (IntAct) [PMID 23275563]; TM6SF1 (IntAct) [PMID 32814053].
HTT interacts with TMA16 (IntAct) [PMID 32814053]; TMEM106B (IntAct) [PMID 32814053]; TMEM115 (IntAct) [PMID 32814053]; TMEM205 (IntAct) [PMID 32814053]; TMEM239 (IntAct) [PMID 32814053]; TMEM30A (IntAct) [PMID 32814053]; TMEM43 (IntAct) [PMID 32814053]; TMEM47 (IntAct) [PMID 32814053]; TMTC1 (IntAct) [PMID 32814053]; TMUB2 (IntAct) [PMID 32814053]; TNFAIP1 (IntAct) [PMID 32814053]; TNFRSF11B (IntAct) [PMID 32814053]; TNFSF15 (IntAct) [PMID 32814053]; TNIP3 (IntAct) [PMID 32814053]; TNXB (IntAct) [PMID 32814053]; TOGARAM1 (IntAct) [PMID 17500595]; TOMM22 (IntAct) [PMID 32814053]; TOP3B (BioGRID) [PMID 35748872]; TP53 (BIND/IntAct/BioGRID/HPRD) [PMID 10823891, 15996546, 32814053]; TPI1 (IntAct) [PMID 32814053]; TPP1 (IntAct) [PMID 17500595]; TPR (BIND/HPRD) [PMID 15654337]; TRAF2 (IntAct) [PMID 32814053]; TRAF6 (BioGRID) [PMID 21454471]; TRAFD1 (IntAct/BioGRID) [PMID 17500595, 23275563].
HTT interacts with TRIM21 (IntAct) [PMID 32814053]; TRIM35 (IntAct) [PMID 32814053]; TRIM49 (IntAct) [PMID 32814053]; TRIM67 (BioGRID) [PMID 36215168]; TRIP10 (BIND/IntAct/BioGRID/HPRD) [PMID 12604778, 32814053]; TRIP6 (IntAct) [PMID 32814053]; TSHZ3 (IntAct) [PMID 17500595]; TTC1 (IntAct) [PMID 32814053]; TTC19 (IntAct) [PMID 32814053]; TTC23 (IntAct/BioGRID) [PMID 23275563, 32814053]; TUBA1A (IntAct/BioGRID) [PMID 12417652, 32814053]; TUBB (IntAct/BioGRID/HPRD) [PMID 11870213, 12417652, 32814053]; TUBB6 (IntAct) [PMID 32814053]; TUBGCP4 (IntAct) [PMID 32814053]; TWIST1 (IntAct) [PMID 32814053]; TWIST2 (IntAct) [PMID 32814053]; TXN2 (IntAct) [PMID 32814053]; TXNDC11 (IntAct) [PMID 17500595, 32814053]; U2AF1 (IntAct) [PMID 32814053]; UBA1 (IntAct) [PMID 32814053]; UBAC1 (IntAct/BioGRID) [PMID 17500595, 23275563, 32814053]; UBC (IntAct/BioGRID) [PMID 25959826, 32814053]; UBE2D4 (IntAct) [PMID 32814053]; UBE2E3 (IntAct/BioGRID) [PMID 23275563]; UBE2H (IntAct) [PMID 32814053].
HTT interacts with UBE2I (IntAct) [PMID 32814053]; UBE2K (BIND/IntAct/BioGRID/HPRD) [PMID 8702625, 9700202, 17500595, 23275563, 32451438, 32814053]; UBL4A (IntAct/BioGRID) [PMID 25959826]; UBQLN1 (BioGRID) [PMID 17603015]; UBQLN2 (IntAct/BioGRID) [PMID 26141599, 32814053]; UFD1 (IntAct/BioGRID) [PMID 25959826, 32814053]; ULK1 (IntAct/DIP/BioGRID) [PMID 25686248]; UPF3A (IntAct/BioGRID) [PMID 23275563]; UQCRC1 (IntAct) [PMID 17500595]; UQCRC2 (IntAct) [PMID 17500595]; UQCRH (IntAct) [PMID 17500595]; USH1G (IntAct) [PMID 32814053]; USP14 (BioGRID) [PMID 24951540]; USP18 (IntAct) [PMID 32814053]; USP2 (IntAct) [PMID 32814053]; USP24 (IntAct/BioGRID) [PMID 32814053, 35831314]; USP32 (IntAct) [PMID 32814053]; USP8 (BioGRID) [PMID 22863883]; USP9X (IntAct) [PMID 17500595]; UTP14A (BIND/IntAct/BioGRID/HPRD) [PMID 15383276, 32814053]; UTP6 (IntAct) [PMID 32814053]; VAC14 (IntAct) [PMID 32814053]; VAT1L (IntAct) [PMID 32814053]; VCP (IntAct/BioGRID) [PMID 20126661, 23383273, 23652004, 25959826, 27561680, 30069866 and 2 more]; VDAC1 (IntAct) [PMID 17500595].
HTT interacts with VDAC2 (IntAct) [PMID 17500595, 32814053]; VDAC3 (IntAct) [PMID 17500595]; VHL (IntAct) [PMID 32814053]; VIL1 (IntAct) [PMID 32814053]; VIM (IntAct/BioGRID) [PMID 25959826, 32814053]; VIRMA (BioGRID) [PMID 29507755]; VPS28 (IntAct/BioGRID) [PMID 25959826, 32814053]; VPS37A (IntAct) [PMID 32814053]; VPS4B (IntAct) [PMID 32814053]; WAC (IntAct) [PMID 17500595, 32814053]; WBP4 (IntAct) [PMID 17500595]; WDFY3 (IntAct) [PMID 20417604]; WDR45 (IntAct/BioGRID) [PMID 25959826]; WDR77 (BioGRID) [PMID 25927346]; WDR82 (IntAct/BioGRID) [PMID 25959826]; WDR91 (IntAct) [PMID 17500595, 32814053]; WTAP (IntAct) [PMID 32814053]; WWP2 (IntAct) [PMID 32814053]; XAB2 (IntAct) [PMID 32814053]; XAGE3 (IntAct/BioGRID) [PMID 23275563]; XRCC6 (BIND/IntAct/BioGRID/HPRD) [PMID 15383276, 32814053]; YIF1A (IntAct) [PMID 32814053]; YWHAB (IntAct) [PMID 17500595, 32814053]; YWHAG (IntAct) [PMID 17500595]; YY1AP1 (IntAct) [PMID 32814053].
HTT interacts with ZBP1 (IntAct) [PMID 32814053]; ZBTB16 (IntAct) [PMID 17500595, 32814053]; ZBTB24 (IntAct) [PMID 32814053]; ZC2HC1C (IntAct) [PMID 32814053]; ZCCHC12 (IntAct) [PMID 32814053]; ZDHHC17 (BIND/IntAct/BioGRID/HPRD) [PMID 9700202, 12393793, 15603740, 23275563, 24705354, 32814053]; ZDHHC19 (IntAct) [PMID 32814053]; ZFC3H1 (IntAct/BioGRID) [PMID 23275563, 32814053]; ZFP2 (IntAct) [PMID 32814053]; ZFYVE19 (IntAct/BioGRID) [PMID 17500595, 23275563, 32814053]; ZHX1 (IntAct) [PMID 32814053]; ZHX1-C8orf76 (IntAct) [PMID 32814053]; ZKSCAN3 (IntAct) [PMID 32814053]; ZKSCAN8 (IntAct) [PMID 32814053]; ZMAT2 (IntAct/BioGRID) [PMID 23275563, 32814053]; ZMYM6 (IntAct) [PMID 32814053]; ZMYND8 (IntAct) [PMID 17500595]; ZNF133 (IntAct) [PMID 17500595]; ZNF138 (IntAct) [PMID 32814053]; ZNF180 (IntAct) [PMID 32814053]; ZNF19 (IntAct) [PMID 32814053]; ZNF2 (IntAct) [PMID 32814053]; ZNF281 (IntAct) [PMID 32814053]; ZNF286A (IntAct) [PMID 32814053]; ZNF302 (IntAct) [PMID 32814053].
HTT interacts with ZNF366 (IntAct) [PMID 32814053]; ZNF436 (IntAct) [PMID 32814053]; ZNF444 (IntAct) [PMID 32814053]; ZNF451 (IntAct/BioGRID) [PMID 23275563]; ZNF497 (IntAct) [PMID 32814053]; ZNF500 (IntAct) [PMID 32814053]; ZNF557 (IntAct) [PMID 32814053]; ZNF57 (IntAct) [PMID 32814053]; ZNF572 (IntAct) [PMID 32814053]; ZNF641 (IntAct) [PMID 32814053]; ZNF655 (IntAct/BioGRID) [PMID 17500595, 23275563, 32814053]; ZNF675 (IntAct) [PMID 17500595]; ZNF697 (IntAct) [PMID 32814053]; ZNF829 (IntAct) [PMID 32814053]; ZNF91 (IntAct) [PMID 17500595]; ZNG1C (IntAct) [PMID 32814053]; ZRANB1 (BioGRID) [PMID 35944360]; ZSCAN9 (IntAct) [PMID 32814053]; ZXDC (IntAct) [PMID 32814053].
HTT is in a complex with CALM1 (CORUM) [PMID 14985437]; CALM2 (CORUM) [PMID 14985437]; CALM3 (CORUM) [PMID 14985437]; DISC1 (CORUM) [PMID 28263187]; OPTN (CORUM) [PMID 11137014]; PDE4B (CORUM) [PMID 28263187]; RAB8A (CORUM) [PMID 11137014]; TGM2 (CORUM) [PMID 11442349, 14985437].